GO term: negative regulation of cytoplasmic translational initiation
Species: Rattus norvegicus
Database: Gene Ontology annotations
Description: Any process that stops, prevents or reduces the frequency, rate or extent of cytoplasmic translational initiation.
Identifier: GO:1904689
Synonyms: down regulation of cytoplasmic translational initiation; down-regulation of cytoplasmic translational initiation; downregulation of cytoplasmic translational initiation
Parent terms: is a negative regulation of translational initiation; is a regulation of cytoplasmic translational initiation
Regulates: negatively regulates cytoplasmic translational initiation
Child terms with annotated genes: negative regulation of formation of translation preinitiation complex (1)
Aspect: biological process
Evidence codes: ISO sequence orthology

Genes annotated directly (1):
- Hhex (hematopoietically expressed homeobox): involved in, ISO

Further genes annotated to more specific terms (1):
Rpl13a
